# transcription elongation factor activity

Organism: Dictyostelium discoideum
Source: Gene Ontology annotations
Aspect: molecular function
Evidence codes: IBA biological aspect of ancestor

A molecular function that stimulates the elongation properties of the RNA polymerase during the elongation phase of transcription. A subclass of transcription elongation factors enable the transition from transcription initiation to elongation, while another class rescue stalled RNA polymerases.

Genes annotated directly (1):
- tcea1 (RNA polymerase II elongation factor): enables, IBA

Identifier: GO:0003711
Parent terms: is a transcription regulator activity
